Set: embryonic fibroblast
Species: Homo sapiens
Database: Harmonizome dataset TISSUES Curated Tissue Protein Expression Evidence Scores
Set type: tissue
Association: protein-tissue associations by integrating evidence from manual literature curation
Measurement: association by literature curation

Genes (11):
- EIF3E (eukaryotic translation initiation factor 3 subunit E)
- EIF4A1 (eukaryotic translation initiation factor 4A1)
- EIF5A (eukaryotic translation initiation factor 5A)
- HGF (hepatocyte growth factor)
- HPSE (heparanase)
- PHF5A (PHD finger protein 5A)
- RAN (RAN, member RAS oncogene family)
- RPL26 (ribosomal protein L26)
- SFRP1 (secreted frizzled related protein 1)
- SUMO1 (small ubiquitin like modifier 1)
- TUBB4B (tubulin beta 4B class IVb)
